Gene set: mlx
Organism: Homo sapiens
Source: Harmonizome dataset GeneRIF Biological Term Annotations
Set type: biological term
Association: gene-biological term associations from literature-supported statements describing functions of genes
Measurement: association by literature curation
MLX, MAX dimerization protein. The product of this gene belongs to the family of basic helix-loop-helix leucine zipper (bHLH-Zip) transcription factors. These factors form heterodimers with Mad proteins and play a role in proliferation, determination and differentiation. This gene product may act to diversify Mad family function by its restricted association with a subset of the Mad family of transcriptional repressors, namely, Mad1 and Mad4. Alternatively spliced transcript variants encoding different isoforms have been identified for this gene. [provided by RefSeq, Jul 2008] (NCBI Entrez Gene Database, 6945)

Genes (3):
MLX MYC MLXIP
